Factor: Spib (Spi-B transcription factor (Spi-1/PU.1 related))
Species: Mus musculus
Database: ChIP-Atlas target genes
Method: ChIP-seq peaks within 1 kb of the transcription start site, averaged over public experiments; at most 1,000 genes are listed

Genes ranked by mean peak score (667):
H2-L, H2-D1, Sp110, Samd9l, Actr2, Npas4, H2-K1, Dapp1, Gm5431, H2-Q9, H2-Q7, Cd53, H2-Q4, Gpr18, Asmt, Wdfy4, H2-Q8, H2-Q6, Pira7, Pira6, Pira4, Pira11, Gm14548, Rtbdn, Ap1s3,
Cfp, Oasl1, Filip1l, 9930111J21Rik2, Isg20, Slc43a2, Pold4, Slc14a1, Tlr9, Zfp809, Rchy1, Rinl, Cybc1, Eppk1, Cyp4f18, 9930111J21Rik1, Dusp5, Fgd2, Gm38510, Cnpy3, Elmo1, BC035044, Arhgap22, Glra1, Scimp,
Lsp1, Zfp944, Zfp758, Sfi1, Gm5165, Nckap1l, Sspn, Zfp869, Vstm2l, Mpeg1, Zfp385a, Tnni2, Vamp1, Tmem229b, Tnfaip3, Sec14l1, Pira2, Lmo2, Tagap, Kif3b, Tlr4, Ms4a1, Gprin1, Zfp943, Zfp942,
Phf12, Vps13b, Prr14l, Usf1, Rhpn2, Ctss, Lrrk1, Tlr6, Itpr2, Cd300lf, Pop7, Fcgr2b, Irgm2, Lat2, Zfp296, Rfx4, Slc16a6, Icam1, Arsg, Sirpa, Rbm43, Dennd4b, Ikbkb, Ercc6l, Ankub1,
Polm, Phf14, Vav1, Tor1aip2, Tor1aip1, Gm19774, Cd37, Cyth1, Pld4, Slfn5, Dock2, Nlrc4, D8Ertd738e, Tuba4a, Scrt2, Bcl9l, Tatdn1, Ndufb9, Napsa, Gfi1b, Trim56, Alg9, Irf2, Pgghg, Laptm5,
Rgs19, Prorsd1, Kynu, Cd40, Pira1, Slfn8, A630001G21Rik, Zfp706, Dync2i2, Cyrib, Hgh1, Dynlt4, Arpp19, E2f1, Nkain3, Rwdd1, Ebi3, Iqgap1, Pacc1, Mterf2, Atad2b, Mgat1, Snx30, Pik3cg, Arhgdib,
Mfsd12, Noc2l, Tomm5, Fam168a, Ccdc88b, Trmt112, Slc15a3, Prdx5, Dmpk, Clec4a3, Traf3ip3, Matcap2, Gm7592, Erp29, Orai3, Exoc2, Alox5ap, Bin2, Ppfibp2, Tada3, Picalm, Arpc4, Phf11b, Xkr7, Ptgr2,
Gid8, Dido1, Limd2, Inpp5f, Gusb, Nceh1, Nmt1, Treml6, Exoc7, Tsen54, Caskin2, Synj1, Atp9b, Nsfl1c, Psmb8, Clta, Ywhag, Atic, H3c6, Jtb, Igtp, Atxn2l, Naip7, Naip6, Plpp1,
Padi2, Zfp667, Parp11, Mbd2, Rps8, Clec12a, Cd84, Itprid2, Fig4, Zeb2, Timd2, Ly86, Scrt1, Pirb, Dffa, Apol10b, Slc39a13, Reep5, Gbp3, Ncf4, N4bp2l1, H3c10, H2bc13, H2ac13, Mterf1a,
Tm6sf1, Mterf1b, Spaca9, Atp6v0a1, Ythdf3, Inpp5d, Il18, Cnr2, Bco2, Sh3tc1, Ppp1r11, Gsto2, Anapc15, Zcwpw2, Trim25, Azi2, Hjurp, A730008H23Rik, Cebpz, Bcl2a1b, Casp8, Zc3h10, Psma5, Gmip, Fam110a,
Elf1, Srsf2, Mfsd11, Mat2b, Atp6v0b, Mtpn, Ctps2, Akain1, Arhgap25, Vps26a, Spata31e2, Slc9a1, Nudt8, Efcab14, S100a4, Chst3, Ptk2, Pfpl, Mup7, Gja10, Mrpl52, Tbc1d10b, Mylpf, Cnp, Hcls1,
Cmtm7, Rpl35a, Iqcg, Eif4enif1, Iqsec3, Cyb5r4, Ccdc86, Pkn1, Oard1, Nfya, Wdr43, Unc93b1, Cant1, Gstcd, Esyt1, Nup54, Lrr1, Dynlt1b, Bcap31, Yif1a, Vrk1, Scd4, Fbp2, Dnajc10, Casp2,
Pnrc2, Klhdc1, Tuft1, Casp9, Ppm1m, Lims1, Glt6d2, Cytip, Cenpa, Rgs14, Nip7, Cog8, Stab1, Prepl, Gpd2, Camkmt, Speer4f2, H4f16, Dpep2, Cdkl4, Catsperg1, Cd74, Mavs, Itga4, H2-Eb1,
Fli1, Slfn9, Glg1, Ehd1, Sppl2a, Ankrd42, Cyp46a1, Btc, Or4e2, Enthd1, Blvrb, Apbb1ip, Slc6a6, Neurod4, Dnajc24, Wipf1, Tespa1, Patz1, Sgk3, Hcst, Wtap, Wfdc21, Tfb2m, Gm7827, Cnst,
Abraxas2, Tph2, Rassf1, Tmt1a, Itprip, Diablo, Ctse, Chgb, Nsd2, Chchd4, Syk, Lcor, Zfp69, Tbl1xr1, Nfkbid, Eri1, Dux, Rnf38, Prune1, Myh9, Calm5, Tet3, Pacs2, Lyl1, Klf7,
Capn10, Mppe1, Mrpl58, Selplg, Ric8b, Tmem68, Tgs1, Rab5if, Mthfd1l, Oxld1, Ccdc137, Ergic3, Btk, 6430550D23Rik, Zbed4, Plscr1, Pdxk, Naip2, Lrp11, Folr2, Ube2i, Ric1, Irag2, Gimap6, Arid3b,
Zranb1, Unc13a, Iba57, Gabarap, Csnk1a1, Slc6a12, Snrpb2, Eif2s1, Atp6v1d, Tent5d, Chmp1b2, Wdr75, Slc35e3, Rcan2, Mog, Grb2, Dctn4, Prpf40a, Arl6ip6, Lats2, Ddx52, Cops8, 9430069I07Rik, Tram1, Rps12,
Prkrip1, Mrpl20, Cltc, St6galnac1, Clec2f, Cdk12, 2310033P09Rik, Trappc5, Tcte3, Dynlt2a2, Ermardl1, Dynlt2a3, Gas2, Fancf, Mapkapk5, Cfl1, Mthfs, Mrpl12, Got2, Ccnc, Copg1, Clec4a1, Bcl2a1d, Treml2, Tas2r138,
Rasa3, Ppil3, Nif3l1, H4c12, Atxn7l1, Zfp62, Tesk2, Angel2, Ppm1e, Mks1, Med7, Hivep2, Gpr31b, Fndc7, Dguok, Cdc42ep4, Unc50, Rer1, Msn, Morn1, Milr1, Kcnmb3, Dock10, Cops7a, Coa5,
Pex12, Mon1a, Cwc22, Arhgap11a, Rnf185, Phf11d, Heatr6, Tomm22, Rac2, Ago3, Rbm25, Ino80, H2-Oa, Eloc, Celsr3, Vamp4, Ift52, Ifit1bl1, Cuedc2, Copb2, Tmem234, Palb2, Eif3i, Dctn5, Atp5mg,
Gm5798, Fus, Rassf5, Mrpl48, Dnajb9, Alad, Trappc14, Havcr1, Cct8, Lyrm2, Lcp1, Tmx1, Napg, Hgs, Bsdc1, Arl16, Rtn4, Niban3, Commd1, Tnfsf9, Spout1, Slc16a14, Ppp4r3b, Kifc1, Clpp,
Upk2, Rpl27, Hacd3, Zfp719, Dhrs11, Casc3, Ermardl2, Nek11, Lars2, Aste1, Rmp24, Usp5, Tasor2, Malt1, Cdca3, Znhit6, Ubn2, Tbpl1, Supt5, Msra, Amz2, Utp15, Slc38a12, Rab5a, Nat9,
Hspa4, Ankra2, Zfpl1, Trnt1, Tax1bp1, Map3k8, Ist1, Cdca5, Ly6k, H2-M3, Ano6, Tbc1d10a, Rpia, Immt, Usp8, Serinc5, Pml, Gsto1, Drg1, Commd2, Ssbp1, Slc35e4, Sec61g, Pgap3, Paip2,
Ate1, Zcchc7, Rsl24d1, Rps3a1, Rps3, Cox16, Tmem94, Tmem267, Mto1, Irf9, Gar1, Wdr27, Pigh, Nup214, Get1, Gcc2, 1600012H06Rik, Tbc1d10c, Ppp1r12c, Nsun6, Gpatch2l, Endov, Dhx8, Bank1, Arl5b,
A530064D06Rik, Timeless, Taco1, Rps19bp1, Kif2c, Arl6ip1, Sco1, Ptcd2, Psmg4, Mrps27, Cfap36, Adprm, Mrps23, Zc3hav1, Krr1, Dnaja1, Clns1a, Rack1, Kansl1, Dnajc1, Vps26c, Tesk1, Phf1, Cep112, Psmf1,
Map3k3, Manbal, Dusp22, Timmdc1, Rptor, Rbm6, Nup205, Myl4, Crebrf, Cmtr2, Cfap97, Cdc27, Zfp830, Dynlt1a, Cct6b, Pik3ap1, Mis12, Gmps, Derl2, Cdk11b, Zfp35, Zfp707, Ddx56, Ccna2, Strada,
Sap130, Rbm22, Lamtor5, Vti1b, Birc3, Them4, Eif1, Zfp148, Trim37, Cc2d1a, Brme1, Usp3, Cd80, Cd86, Klra17, Id2, Spi1
